Organism: Sus scrofa
Source: Gene Ontology annotations
Aspect: biological process
Evidence codes: ISS sequence or structural similarity

Genes annotated directly (1):
- WT1 (WT1 transcription factor): involved in, ISS

Further genes annotated to more specific terms (5):
BMP2, GATA5, MESP1, ROBO2, SULF1

GO term: regulation of animal organ formation
Any process that modulates the rate, frequency or extent of animal organ formation. Organ formation is the process pertaining to the initial formation of an organ from unspecified parts. The process begins with the specific processes that contribute to the appearance of the discrete structure, such as inductive events, and ends when the structural rudiment of the organ is recognizable, such as a condensation of mesenchymal cells into the organ rudiment.
Identifier: GO:0003156
Parent terms: is a regulation of animal organ morphogenesis
Regulates: regulates animal organ formation
Child terms with annotated genes: organ induction (4); regulation of prostatic bud formation (1)
